# AGCCCUU

Organism: Gallus gallus
Source: miEAA, miRBase Seed family mature

microRNAs (2):
gga-miR-129-1-3p gga-miR-129-3p
